Gene group: Paired domain transcription factors (PRD)
Species: Drosophila melanogaster
Database: FlyBase gene groups
Identifier: FBgg0000735
Parent terms: subgroup of Paired transcription factors (PRDTF)

Members (3):
- Poxm (Pox meso)
- Poxn (Pox neuro)
- sv (shaven)
